Fuhrmann syndrome
Homo sapiens, Orphanet rare diseases and associated genes

A rare syndrome with limb reduction defects characterized by severe femoral bowing, aplasia/hypoplasia of the fibula and ulna. Patients may present with poly-, oligo-, clino- and syndactyly. Absence/coalescence of tarsal bones, absence of metatarsals, hypoplasia/aplasia of toes, fingers and fingernails, hypoplasia of pelvis, congenital hip dislocation, short stature and amenorrhea have also been reported.

Identifier: ORPHA:2854
Parent terms: is a Syndrome with limb reduction defects; is a Syndrome with limb duplication, polydactyly, syndactyly, and/or hyperphalangy; is a Orofacial clefting syndrome; is a Genetic syndrome with limb reduction defects

Associated genes (1):
- WNT7A (Wnt family member 7A): disease-causing germline mutation(s) (loss of function), PMID:23922166 PMID:23266637
